Organism: Homo sapiens
Source: ChEA3, ARCHS4 co-expression library
Content: the 300 genes whose expression follows the factor's most closely across public RNA-seq samples

Co-expressed genes (300):
PRAMEF6, PRAMEF19, TPRX2, TPRX1, PRAMEF15, ZSCAN5B, PRAMEF5, PRAMEF4, PRAMEF26, PRAMEF18, PRAMEF25, PRAMEF27, DUXA, PRAMEF22, PRAMEF9, PRAMEF20, USP9YP35, PRAMEF11, HNRNPCL3, KHDC1P1, ZNF735, BECN2, LEUTX, ZSCAN4, C1DP2,
MBD3L2, PRAMEF17, FOXR1, C1DP4, ZIM3, UBTFL5, ZNF280A, DUXB, BRDT, OR7E10P, DPRX, ARGFX, ZNF679, ZNF723, KHDC1L, HNRNPCL4, UBTFL3, MBD3L5, PRAMEF33, PRR23B, SNAI1P1, SSU72L5, TRIM75, HNRNPCL1, SOX15,
DPPA3, DPPA3P2, PRSS58, PRAMEF10, CCNE1, UBTFL1, HNRNPCL2, SSU72L2, ATP1B3P1, PRAMEF12, PRAMEF36P, TRIM60, NANOGNB, KHDC3L, PRAMEF35P, UBTFL2, SSU72L4, IL17B, PRAMEF14, PRELID3BP4, PRAMEF34P, DPPA5, MBD3L3, CCNA1, ARL4D,
SSU72L3, SSU72L6, ATP5PBP7, PKD1L3, PRAMEF30P, PRAMEF2, ALPG, FIGLA, RFPL4A, ACTL8, TJAP1, PRAMEF28P, TRIM51BP, ZNF296, MRPS17, PDCL3, MBD3L4, DPPA2, FAM151A, SIAH1, GIP, RFPL4AL1, MFSD2A, GINS3, LYPD4,
GDF9, RAB4B, TRIM64FP, ZNF728, PRAMEF8, PRAMEF13, TRIM61, ZNF716, KDM4E, C1DP3, MKRN4P, TRIM51FP, NAA11, PRAMEF1, BIK, H1-7, RFPL1, CFAP58, ALG1L15P, ZNF705D, TSSC2, TRIAP1P1, RFPL2, KHDC1, MAJIN,
GATA6, SSX4, SSX4B, OOSP2, TCF24, PRSS41, SERTAD3, TRIM53AP, RPS17P11, SERTAD1, ZSCAN5C, ELOBP2, EIF4A3P1, TMEM92, ASPA, ZP4, TRIM53CP, SSU72L1, ZP2, MTATP8P2, SLC35E4, HDGFL1, TRIM64DP, METTL21A, SNAPC2,
ZNF733P, HYLS1, RSPH10B, AURKC, ABCC6P1, GPATCH3, ORC6, POLR1G, KCNA7, MLNR, TRIM51CP, ZNF705G, ZNF479, NOL9, FAM90A28P, ZNF394, SPMIP9, SLC6A5, PIGB, ARL2BPP10, TRIM43B, TRIM49C, DISP2, DBR1, PABPN1L,
HERC2P5, SSX6P, ZSCAN5A, HERC2P8, ZNF734P, GAPDHP76, IGHEP1, PRAMEF7, WNT9B, C2CD3, OOEP, WHAMMP3, MTND1P31, ZNF534, CCDC27, RNF125, NUFIP1, CPEB1, OR8G5, EIF3EP2, SSX2, YRDC, CFAP92, CENPA, UBE2C,
XKR9, NLRP13, DNAJC5B, BZW1P2, TAFA3, VN2R19P, CMC2, ZNF707, MAGEA2, NAALADL2, CT47B1, NPFFR1, TAF13, MED26, MAGEB3, FAM90A27P, AMD1, MSRA, IZUMO1R, PADI6, P2RX5-TAX1BP3, PTGR3, TAS1R1, FRAT2, MFAP1,
ZNF850, DNAJC15, OLA1P3, HHLA2, NRBF2, CCNB1, GPR157, AAMDC, ACOT11, SSX2B, FMR1NB, SPATA2, CA5A, NMNAT1, ZBTB8B, PRR19, HCAR1, TRIM43, MEIOC, PRKACG, SNUPN, TCF23, PSPN, EID3, ATP1A4,
CABYR, FAAP24, ZNF684, KCTD19, IZUMO2, TIMM8A, YPEL2, ULK2, RFK, NANOG, ZNF157, CUL2, ZNF200, PLA2G4C, TFB2M, TRIM51, ABCD1P5, MCF2L2, UBTFL7, OXT, MAS1, CBX3P9, PABIR3, HES2, CATSPERG,
ZNF793, OR7D2, ZBTB8A, HMGB1P19, FRG2, CCDC178, MORN3, SPC25, TRIM43CP, ABCA17P, U2AF2, KLF18, TRIM49D2, KYNUP1, ZNF675, ZNF486, DUSP18, PDE4C, DCAF13P2, RPL10L, RSPH10B2, FBXO5, INO80C, MRPS17P1, TMEM266

Transcription factor: KLF17 (KLF transcription factor 17)
